tctn-b9d complex
Homo sapiens, Harmonizome dataset COMPARTMENTS Curated Protein Localization Evidence Scores

A protein complex that is located at the ciliary transition zone and consists of tectonic proteins, B9 domain-containing proteins and other proteins. Acts as a barrier that prevents diffusion of transmembrane proteins between the cilia and plasma membranes. In mouse, members of the complex include TCTN1, TCTN2, B9D1, MKS1, CC2D2A and other proteins. (Gene Ontology, GO_0036038)

Set type: cellular component
Association: protein-cellular component associations by integrating evidence from manual literature curation
Measurement: association by literature curation

Genes (13):
TMEM17 TMEM231 CEP290 CC2D2A TMEM216 MKS1 TCTN1 TCTN2 TMEM67 B9D1 AHI1 B9D2 KCTD10
